GO term: ATP-dependent polydeoxyribonucleotide 5'-hydroxyl-kinase activity
Species: Bos taurus
Database: Gene Ontology annotations
Description: Catalysis of the reaction: ATP + 5'-dephospho-DNA = ADP + 5'-phospho-DNA.
Identifier: GO:0046404
Synonyms: ATP-dependent DNA kinase activity
Parent terms: is a ATP-dependent polynucleotide 5'-hydroxyl-kinase activity
Aspect: molecular function
Evidence codes: IEA electronic annotation; ISS sequence or structural similarity

Genes annotated directly (4):
- CLP1 (cleavage factor polyribonucleotide kinase subunit 1): enables, IEA
- N4BP2 (NEDD4 binding protein 2): enables, IEA
- NOL9 (nucleolar protein 9): enables, ISS; IEA
- PNKP (polynucleotide kinase 3'-phosphatase): enables, IEA
